osteogenesis imperfecta type 19
Drosophila melanogaster, Alliance of Genome Resources disease annotations

An osteogenesis imperfecta characterized by prenatal fractures and generalized osteopenia, with severe short stature in adulthood, variable scoliosis and pectal deformity, and marked anterior angulation of the tibia that has material basis in hemizygous mutation in MBTPS2 on chromosome Xp22.12.

Identifier: DOID:0111847
Synonyms: OI19; osteogenesis imperfecta type XIX
Parent terms: is a X-linked recessive disease; is a osteogenesis imperfecta
Evidence codes: IEA electronic annotation

Associated genes (1):
- S2P (site-2 protease): implicated via orthology, IEA based on MBTPS2 (Hsa)
